Organism: Homo sapiens
Source: Harmonizome dataset Pathway Commons Protein-Protein Interactions
Set type: interacting protein
Association: protein-protein associations from low-throughput or high-throughput protein-protein interaction data
Measurement: association by data aggregation

Genes (46):
B3GNT2, B3GNT3, B3GNT4, B3GNT5, B3GNT6, B3GNT7, B3GNT8, B3GNT9, B4GALT5, B4GALT6, C1GALT1, C1GALT1C1, GALNT1, GALNT10, GALNT11, GALNT12, GALNT13, GALNT14, GALNT15, GALNT16, GALNT17, GALNT18, GALNT2, GALNT3, GALNT4,
GALNT5, GALNT6, GALNT7, GALNT8, GALNT9, GALNTL5, GALNTL6, GCNT1, GCNT2P1, GCNT3, GCNT4, GCNT7, QTGAL, ST3GAL1, ST3GAL2, ST3GAL3, ST3GAL4, ST6GAL1, ST6GALNAC2, ST6GALNAC3, ST6GALNAC4

Set: MUC21
mucin 21, cell surface associated.  (NCBI Entrez Gene Database, 394263)
Link: http://www.ncbi.nlm.nih.gov/gene/394263
